# regulation of leukocyte proliferation

Organism: Homo sapiens
Source: miEAA, miRPathDB GO Biological process mature

microRNAs (9):
hsa-miR-146a-5p, hsa-miR-98-5p, hsa-miR-21-5p, hsa-miR-451a, hsa-miR-34a-5p, hsa-miR-184, hsa-miR-27a-5p, hsa-miR-126-3p, hsa-miR-34b-5p
